Disease: glutaric acidemia I
Species: Rattus norvegicus
Database: Alliance of Genome Resources disease annotations
Description: An organic acidemia characterized by impaired lysine, hydroxylysine, and tryptophan metabolism, increased urinary excretion of glutaric acid, and accumulation of 3-hydroxyglutaric and glutaric acid, resulting in striatal injury and a severe dystonic dyskinetic movement disorder that has material basis in homozygous or compound heterozygous mutation in the GCDH gene on chromosome 19p13.
Identifier: DOID:0111254
Synonyms: GA1; GA I; glutaric academia type 1; glutaric acidemia 1; glutaric acidemia type 1; Glutaric Acidemia Type I
Parent terms: is a autosomal recessive disease; is a organic acidemia; is a Metabolic Brain Diseases; is a Glutaric Aciduria
Evidence codes: IEA electronic annotation

Associated genes (1):
- Gcdh (glutaryl-CoA dehydrogenase): implicated via orthology, IEA based on GCDH (Hsa), Gcdh (Mmu)
